# GOBP_GLYCEROL_3_PHOSPHATE_BIOSYNTHETIC_PROCESS

Organism: Homo sapiens
Source: MSigDB 2026.2.Hs, GO biological process

glycerol-3-phosphate biosynthetic process

Members (5):
- GK5 (glycerol kinase 5)
- SLC25A35 (solute carrier family 25 member 35)
- PCK2 (phosphoenolpyruvate carboxykinase 2, mitochondrial)
- GK (glycerol kinase)
- GK2 (glycerol kinase 2)

Exact source: GO:0046167
